# hydrogen peroxide

Organism: Homo sapiens
Source: DSigDB
Evidence: ChEMBL activity

Targets (1):
- PTPRC (protein tyrosine phosphatase receptor type C)
